# T64-Ovaries Consensus

Organism: Rattus norvegicus
Source: Enrichr library MoTrPAC 2023
Set type: genes responding to endurance training in rat tissues
Resource: https://motrpac-data.org/

Genes (893):
6430548M08Rikl, 9330159F19Rikl, 9530082P21Rikl, A3galt2, AABR07001905.2, AABR07002677.2, AABR07002885.1, AABR07002969.1, AABR07004993.1, AABR07006310.1, AABR07012131.1, AABR07017902.1, AABR07019088.1, AABR07024534.1, AABR07029958.1, AABR07035437.1, AABR07036301.1, AABR07037009.1, AABR07037520.1, AABR07044383.1, AABR07054319.1, AABR07054887.1, AABR07058476.1, AABR07058699.1, AABR07060862.1,
AABR07065438.1, AABR07065750.2, AABR07065827.1, AABR07067814.1, AABR07068316.1, AABR07070310.1, AABR07070312.1, AABR07071904.1, AABR07072356.1, AABR07072759.1, Abca3, Abca7, Abcc1, Abhd12, Abhd17c, Abl1, Ablim2, AC109958.1, AC110306.2, AC114460.1, AC118957.1, AC120807.1, AC133739.1, Acadvl, Aco1,
Acox3, Acp3, Acsf3, Acsl1, Acss1, Acta1, Acta2, Actg2, Acvr2a, Adam19, Adamts1, Adamts14, Adamts4, Adarb1, Adcy9, Adgrg2, Adipor2, Adk, Adrb2, Aida, Aifm2, Ak4, Akr1c3, Akr1c8, Aktip,
Aldh1a2, Aldh1l1, Aldh1l2, Aldh3b1, Amdhd2, Angpt1, Ankrd13b, Ankrd44, Anpep, Aox2, Aplnr, Aplp2, Aqp8, Arhgdib, Arhgef11, Arhgef15, Arl11, Arl3, Arl5c, Armcx2, Arnt, Arrdc4, Asgr2, Asph, Atg2a,
Atp6v0a1, Atp8b3, B2m, B3galt1, B3galt6, B4galt1, B4galt2, B4galt3, B4galt5, Babam2, Bag2, Bag4, Baz1b, Bbs4, Bcl6, Bcl9l, Bean1, Blnk, Blvrb, Bpifb6, Brap, Brsk1, Bsn, C13h1orf226, C1qtnf6,
C1r, C1rl, C20h6orf89, C2cd2, C2cd4b, Ca5b, Cacybp, Calcoco1, Calcrl, Camta1, Capn7, Card6, Card9, Carns1, Casp6, Cass4, Cavin2, Cavin3, Cbx3, Ccdc136, Ccdc137, Ccdc160, Ccdc8, Ccnd2, Cd200r1,
Cd28, Cd300a, Cd300lf, Cd33, Cd59b, Cd68, Cdc42ep4, Cdh7, Cdk18, Cdk6, Cds2, Cenpb, Cfh, Cfl2, Chn2, Chodl, Chpf, Chrna7, Chst12, Ciart, Cib1, Cibar1, Cilp2, Cimap1c, Cit,
Cited4, Ckap4, Clcn7, Clec5a, Clip2, Cmtm7, Cnot12, Cntnap1, Col12a1, Col13a1, Col16a1, Col17a1, Col18a1, Col1a1, Col1a2, Col20a1, Col23a1, Col3a1, Col6a1, Col6a2, Col6a4, Col7a1, Coq6, Coro2b, Cox6c,
Cpd, Cpeb3, Cpped1, Cpt2, Crat, Crebl2, Creg1, Crot, Crtap, Cryba4, Csf2ra, Csrp1, Ctnnbl1, Ctps2, Ctsa, Ctsd, Ctsh, Cul4a, Cxadr, Cxcl14, Cxcl9, Cxcr4, Cyb5r1, Cyba, Cygb,
Cyp1b1, Cyp27a1, Cyp46a1, Cyth1, Dbn1, Ddah1, Ddhd2, Ddr1, Ddx50, Dennd1c, Dennd2a, Deptor, Dgkz, Dhcr24, Dhfr, Dll1, Dlx5, Dmkn, Dnah17, Dnajc6, Dnph1, Doc2a, Dock2, Dpy30, Dpysl3,
Dsc3, Dtx3l, Dtx4, Dusp16, Dync1h1, Dynll1, Dyrk2, Ebi3, Eeig1, Efhd1, Efnb1, Ehd2, Ei24, Eid1, Eif4a2, Elf4, Emc4, Emcn, Eml5, Entpd2, Entpd5, Eogt, Epb41l1, Epb41l2, Epha3,
Ephb2, Ephb3, Epn1, Eps8, Ermp1, Etfa, Etfdh, Etl4, Ets1, Ets2, Etv3, Etv5, Evpl, Exosc4, Eya1, F3, Fabp6, Fads6, Fam110b, Fam167b, Fam20a, Fan1, Farp2, Fblim1, Fbxl22,
Fbxo2, Fbxo44, Fbxo7, Fchsd1, Fdxr, Fech, Fermt2, Fermt3, Fgd3, Fgf12, Fgr, Filip1l, Fjx1, Fkbp3, Flnc, Fmnl2, Fn1, Foxp4, Fpgt, Frzb, Fyb2, Fyttd1, G2e3, G4, G6pd,
Gadd45a, Gadd45g, Galk1, Galnt6, Gan, Gba1, Gbp5, Gch1, Gdf11, Gdf5, Gdf7, Gdpd5, Gfm2, Gfod1, Ghdc, Ghitm, Gimap4, Gimap5, Gimap6, Gimap8, Gk, Gli3, Glis1, Glo1, Glud1,
Gnai2, Gpc1, Gpd1, Gpnmb, Gpr153, Gpr176, Gprc5a, Gprin3, Gpsm2, Grb10, Greb1, Gria1, Gria2, Grin2b, Grm3, Grpel1, Gsap, Gstm4, Gstt1, Gtf3c2, Gulp1, Gvin1, Gys2, Hacd1, Hacl2,
Hadhb, Hagh, Has2, Hdgfl3, Heatr5a, Heatr5b, Hectd2, Hecw2, Helb, Herpud1, Hexim1, Hhipl1, Hk3, Hmgb1, Hmgn1, Hnrnpa0, Hoxd10, Hpd, Hsd11b2, Hsd17b4, Hsd3b2, Hsd3b3, Hspa8-ps23, Iba57, Id1,
Idh1, Igf1, Igfbp4, Il1rl2, Il27, Impdh2, Inpp4a, Inpp5f, Insig2, Insr, Insrr, Itga3, Itgal, Itgam, Itgb1bp1, Itgb2, Itpr1, Itsn2, Jazf1, Jcad, Jdp2, Jund, Kcnn4, Kctd12b, Kctd14,
Kctd17, Kctd19, Khdrbs1, Klhdc8a, Klhl33, Lamb3, Lancl1, Large1, Lat2, Lck, Lcp2, Lct, Lhx6, Lilrb3, Lin54, LOC680227, Loxl1, Lpar1, Lpin1, Lrch2, Lrfn4, Lrp11, Lrp3, Lrp6, Lrrc32,
Lrrc4, Lsm6l1, Lst1, Lta4h, Lypd6, Lyve1, Lzts1, Macf1, Madd, Maf, Mafb, Map2, Map4k2, Map6, Map6d1, Marcksl1, Mbp, Mcoln1, Mdga2, Meaf6, Med21, Mettl6, Mfsd11, Mindy1, Miox,
Mmadhc, Mmp10, Mmp14, Mmp2, Mmp8, Mmrn2, Mnt, Mocs2, Morc4, Mphosph8, Mrap2, Mrgprf, Mroh1, Mrps23, Mrps6, Msantd3, Msx1, Mt1a, Mtmr1, Mtmr9, Mtss1, Mxra8, Myadm, Myl9, Myo18a,
Myo1f, Myom3, Nabp1, Nadk, Nap1l1, Nav1, Nav3, Naxe, Nceh1, Ncf1, Ncs1, Ndufa10l1, Net1, Nfam1, Nfe2l1, Ngfr, Nkapd1, Nlrp1a, Npas2, Nphs1, Nr2f6, Nrp1, Nsmf, Nub1, Nudt4,
Nudt7, Nupr1, Nxpe5l1, Nxph3, Olfml3, Onecut2, Ormdl3, Osbp2, Osbpl10, Ostf1, Ostm1, Oxsm, P2rx5, Pacs2, Pacsin2, Padi3, Paip2, Palld, Paqr8, Paqr9, Pcdh17, Pcdh7, Pcif1, Pctp, Pcyox1l,
Pdcl3, Pdk3, Pdk4, Pdlim3, Pdlim4, Pdlim7, Pdpr, Pdrg1, Pdss2, Pdzrn4, Pex13, Pex14, Pex19, Pgm1, Phf10, Phf5a, Phka1, Pi15, Piezo2, Pikfyve, Pitpnm2, Pknox1, Pla2g7, Plekhg4, Plekhm3,
Plpp2, Plvap, Plxna1, Pmpcb, Pnp, Pnpo, Podnl1, Polr2a, Polr2d, Polr2h, Ppcdc, Ppid, Ppp1cb, Ppp1r12c, Ppp1r13l, Ppp1r16b, Ppp3cb, Ppp4r3a, Prickle1, Prim1, Prkab1, Prmt2, Prmt6, Proser2, Prr13,
Prr5, Prr7, Psat1, Psd3, Psmb8, Psme1, Ptafr, Tep1, Ptk2b, Ptpn7, Ptprb, Ptprm, Ptprn, Ptpro, Ptprv, Pus10, Pycr1, Qser1, Rab11fip3, Rab11fip5, Rab3a, Rab6b, Rabepk, Raf1, Ramp1,
Rasgrp3, Rbbp8, Rbfox1, Rbm38, Rbp1, Rbp4, Rcn1, Rcn3, Rdh16, Reep2, Retsat, RF00045, Rfx5, Rgs19, Rhob, Rhof, Rit1, Rnf125, Rnf13, Snurf, Rpl10a, Rpl23, Rplp1l3, Rpp25, Rps2-ps43,
Rps8, Rras2, RT1-A1, RT1-A2, RT1-CE10, RT1-CE15, RT1-CE16, RT1-CE4, RT1-CE7, RT1-T24-4, Rtl5, Rtn4r, Runx3, Ruvbl1, S100b, S1pr3, Sack1b, Sars2, Sbk1, Sbsn, Scarf1, Scn2b, Sdc1, Sdf4, Sdha,
Sdhb, Sdk2, Sdr9c7, Sec24d, Sec61a2, Selenom, Selplg, Sema4d, Sephs1, Serinc1, Serpina3l, Serpinh1, Sesn3, Setd1b, Sfrp1, Psap, Sgk1, Sh2d3c, Sh3bp2, Sh3bp5, Shank3, Shisal1, Siglecg, Sik3, Sirt2,
Slc10a2, Slc12a7, Slc15a3, Slc16a2, Slc17a3, Vat1, Slc1a4, Slc22a17, Slc22a5, Slc25a16, Slc25a34, Slc26a2, Slc35f6, Slc35g1, Slc37a2, Slc40a1, Slc41a2, Slc43a2, Slc45a4, Slc51a, Slc5a4, Slc66a2, Slc67a2, Slc6a12, Slc6a5,
Slc6a6, Slc6a8, Slc7a4, Smad9, Smpx, Snai2, Snap91, Snrnp35, Sntg2, Snx10, Sod1, Sod3, Sorcs2, Sord, Spata2, Spata31f1, Spata6, Spats2l, Sphk2, Sphkap, Spp1, Spry2, Sptan1, Sptlc1, Sptssb,
Sqstm1, Srpx, Srsf6, Ssb, St8sia5, Stat2, Stat4, Stat6, Stk10, Stom, Stoml1, Sub1, Sucla2, Sulf1, Sumf1, Syk, Syn2, Syt13, Syt9, Tab2, Tada2b, Tafa5, Tagln, Tars3, Tc2n,
Tcea1, Tceal6, Tcirg1, Tcta, Tead3, Tead4, Tecpr1, Tef, Tek, Tex264, Tgfb1i1, Tgm1, Thbd, Tiam2, Tie1, Tlcd4, Tlr9, Tm9sf1, Tmco4, Tmem119, Tmem178b, Tmem181, Tmem192, Tmem255b, Tmem268,
Tmem65, Tmem70, Tmem88, Tmlhe, Tmsb15b2, Tmub2, Tnni1, Tns3, Tob1, Tom1, Tom1l1, Tp53inp1, Tp53inp2, Tpm1, Tpm2, Tpp1, Tpt1, Trappc14, Trappc9, Trim21, Trim69, Trip6, Tspan11, Tspan15, Tspan5,
Ttc17, Ttc38, Ttc39a, Ttc7b, Ttll12, Ttyh2, Tubb6, Twf2, Twist2, Txndc2, Txnrd2, Tyk2, Tyrobp, Ube2k, Ube2ql1, Ube4b, Ubp1, Ubtf, Ubxn8, Ucp2, Ucp3, Uevld, Ugt2b34l1, Unc5cl, Unc79,
Unc93b1, Uqcc1, Usp17l8, Usp29, Usp33, Usp37, Usp46, Usp8, Utrn, Vamp7, Vav1, Vegfb, Vgll4, Vipas39, Vps13c, Vps13d, Vps33a, Vps8, Vtcn1, Wasf1, Wdfy1, Wdfy2, Wdr7, Wfdc1, Wnt10b,
Xk, Xpnpep2, Ypel2, Zc3h7b, Zfat, Zfp110, Zfp280c, Zfp366, Zfp385a, Zfp451, Zfp641, Zfp654, Zfp715, Zmiz1, Zmpste24, Zmynd19, Zranb1, Zyx
